Term: transient myeloproliferative syndrome
Species: Homo sapiens
Database: DISEASES (Jensen lab), knowledge channel; confidence from 1 to 5
Description: A myeloproliferative neoplasm characterized by leukocytosis in newborns with Down syndrome.
Identifier: DOID:0060888
Synonyms: MST; TAM; transient abnormal myelopoiesis; transient leukemia; transient leukemia of Down syndrome; transient myeloproliferative disease
Parent terms: is a Down syndrome; is a myeloproliferative neoplasm; is a Leukemoid Reaction

Genes annotated directly (2):
- ORAI1 (ORAI calcium release-activated calcium modulator 1): confidence 5, MedlinePlus
- STIM1 (stromal interaction molecule 1): confidence 5, MedlinePlus
